viral infectious disease
Caenorhabditis elegans, Alliance of Genome Resources disease annotations

A disease by infectious agent that results in infection, has material basis in Viruses.

Identifier: DOID:934
Synonyms: Viral Disease; viral diseases; Viral Infection; viral infections; Viral Infectious Diseases; Virus Disease
Parent terms: is a disease by infectious agent
Child terms with annotated genes: adult T-cell leukemia/lymphoma (3); immunodeficiency 31B (1); hand, foot and mouth disease (13); respiratory syncytial virus infectious disease (4); viral hepatitis (113); chronic fatigue syndrome (12); DNA Virus Infections (67); Viral Skin Diseases (8); Opportunistic Infections (93); RNA Virus Infections (183); Central Nervous System Viral Diseases (5); Sexually Transmitted Diseases (75); Slow Virus Diseases (15); Tumor Virus Infections (19); Arbovirus Infections (5)
Evidence codes: IEA electronic annotation

Associated genes (26):
- ctl-3 (Catalase): marker via orthology, IEA based on CAT (Hsa)
- nmr-2 (Ionotropic glutamate receptor C-terminal domain-containing protein;PBPe domain-containing protein): marker via orthology, IEA based on Grin2a (Rno)
- glr-2 (Glutamate receptor 2): marker via orthology, IEA based on Gria1 (Rno)
- clec-224 (C-type lectin domain-containing protein): implicated via orthology, IEA based on KLRK1 (Hsa)
- skpo-1 (Peroxidase skpo-1): marker via orthology, IEA based on MPO (Hsa)
- csp-1 (Caspase A subunit p16): marker via orthology, IEA based on CASP1 (Hsa)
- glr-3 (Glutamate receptor ionotropic, kainate glr-3): marker via orthology, IEA based on Gria1 (Rno)
- csp-2 (Putative inactive caspase subunit p14): marker via orthology, IEA based on CASP1 (Hsa)
- Y46B2A.3 (Fibrinogen C-terminal domain-containing protein): marker via orthology, IEA based on MUC1 (Hsa)
- F46H5.4 (C2 DOCK-type domain-containing protein): implicated via orthology, IEA based on DOCK8 (Hsa)
- skpo-2 (peroxidase): marker via orthology, IEA based on MPO (Hsa)
- daf-12 (Nuclear hormone receptor HR3;Nuclear hormone receptor family member daf-12): implicated via orthology, IEA based on VDR (Hsa)
- adm-2 (Disintegrin and metalloproteinase domain-containing protein adm-2): implicated via orthology, IEA based on ADAM33 (Hsa)
- mlt-7 (Peroxidase mlt-7 light chain): marker via orthology, IEA based on MPO (Hsa)
- F02C12.1 (ZZ-type domain-containing protein): implicated via orthology, IEA based on pst (Dme)
- zip-4 (Transcription factor zip-4): implicated via orthology, IEA based on Cebpb (Mmu)
- cnp-2 (Calcineurin-interacting protein 2): marker via orthology, IEA based on MUC1 (Hsa)
- F26E4.7 (FAS1 domain-containing protein): marker via orthology, IEA based on POSTN (Hsa)
- ubc-8 (UBC core domain-containing protein): implicated via orthology, IEA based on UbcE2H (Dme)
- set-11 (SET domain-containing protein): implicated via orthology, IEA based on G9a (Dme)
- glr-1 (Glutamate receptor 1): marker via orthology, IEA based on Gria1 (Rno)
- cebp-1 (CCAAT/enhancer-binding protein homolog 1): implicated via orthology, IEA based on Cebpb (Mmu)
- ced-9 (Apoptosis regulator ced-9): marker via orthology, IEA based on BCL2 (Hsa), BCL2L1 (Hsa)
- ctl-1 (Catalase-2): marker via orthology, IEA based on CAT (Hsa)
- nhr-48 (Nuclear hormone receptor family member nhr-48;Nuclear receptor domain-containing protein): implicated via orthology, IEA based on VDR (Hsa)
- ctl-2 (Peroxisomal catalase 1): marker via orthology, IEA based on CAT (Hsa)

Further genes annotated to more specific terms (258):
abce-1, abt-2, acn-1, act-1, act-2, act-4, adr-2, age-1, air-2, aldo-1, aldo-2, aph-1, apl-1, arf-6, arx-7, asp-1, asp-12, asp-15, asp-16, asp-17, asp-18, asp-3, asp-4, asp-5, asp-7,
atf-2, atf-4, atf-6, atm-1, B0205.4, bec-1, bli-3, blmp-1, C03H5.4, C05C9.1, C06E8.5, C06G1.1, C32B5.7, C32F10.8, C46H11.3, C53D5.5, C55C3.1, cah-3, cah-5, cah-6, cct-2, cdk-5, ced-3, ceh-63, cht-1,
clec-196, col-48, cpl-1, cpt-1, crt-1, cyd-1, cyn-1, cyn-2, cyn-3, cyn-7, cyp-14A2, cyp-14A3, cyp-14A5, cyp-23A1, cyp-33A1, cyp-33B1, cyp-33C1, cyp-33C11, cyp-33C12, cyp-33C2, cyp-33C3, cyp-33C4, cyp-33C5, cyp-33C6, cyp-33C7,
cyp-33C8, cyp-33C9, cyp-33D1, cyp-33D3, cyp-33E1, cyp-33E2, cyp-34A1, cyp-34A10, cyp-34A2, cyp-34A5, cyp-34A6, cyp-34A7, cyp-34A8, cyp-34A9, cyp-35A1, cyp-35A2, cyp-35A3, cyp-35A4, cyp-35A5, cyp-35B1, cyp-35B2, cyp-35B3, cyp-35C1, cyp-35D1, cyp-36A1,
cyp-44A1, dach-1, daf-18, dkf-1, dkf-2, dpf-1, dpy-10, duox-2, eftu-2, egl-15, eif-2A, F01G10.10, F25D1.3, F33H2.3, F39H12.3, F46A8.3, F49B2.6, F49F1.11, F49F1.18, F49F1.9, F55C10.5, ftn-1, ftn-2, fut-3, fut-4,
fut-5, fut-6, fzo-1, glb-14, glb-34, gldi-2, glp-1, gpx-3, gst-10, gst-23, H14N18.4, haf-7, haf-8, hap-1, hmp-2, hrpa-1, ife-1, ife-2, ife-3, ife-5, ilcr-1, ilcr-2, jnk-1, K03B8.6, lec-10,
lec-6, lec-7, lec-8, lec-9, let-23, let-756, lev-9, lin-12, mif-1, mig-15, mod-5, mthf-1, mup-2, nhr-2, npp-20, npp-23, npr-24, nurf-1, odc-1, parg-1, parg-2, parp-1, pat-2, pat-3, pdfr-1,
pek-1, pgp-1, pgp-12, pgp-14, pgp-2, pgp-3, pgp-4, pgp-5, pgp-6, pgp-7, pgp-8, pgp-9, pha-2, ptp-2, pvf-1, R02F2.1, rac-2, ragc-1, rege-1, rfc-1, rga-8, rme-4, rpl-30, sahd-1, set-28,
skr-1, skr-2, skr-3, skr-4, skr-5, skr-6, sma-4, smap-1, smf-1, smf-2, smf-3, sod-2, sod-3, src-2, srp-2, srp-6, srp-7, srp-8, sta-1, swsn-3, T03D8.6, T15B7.1, T19C3.5, T19H12.2, T22F3.12,
tceb-3, tkr-2, tnt-2, tnt-3, tnt-4, tol-1, trf-1, trmt-6, trp-1, trt-1, tsp-6, ubxn-4, ugt-37, ugt-39, ugt-40, ugt-41, ugt-42, ugt-52, ugt-61, ugt-62, vab-1, W01C8.5, W02D3.12, W03F9.4, xbp-1,
xpd-1, Y38E10A.8, Y7A9A.1, zag-1, ZC513.2, zfh-2, ZK686.3, zmp-5
